Organism: Homo sapiens
Source: Harmonizome dataset Allen Brain Atlas Prenatal Human Brain Tissue Gene Expression Profiles
Set type: tissue
Association: gene-tissue associations by differential expression of gene across tissues
Measurement: gene expression by microarray

High expression (1474):
LINC00602, SV2A, SIAH1, TSPOAP1, CAMK2A, CFD, ALB, PRR15L, RBFOX3, DUSP3, SNORC, SLFN5, TGOLN2, BDH1, SEMA4G, GLE1, CYP27B1, RASAL1, WFDC5, ABCA17P, IL27RA, NAA38, AKR1E2, ATP6V1A, C12orf71,
FAM131A, GLRA3, PCYOX1, SIDT2, PACSIN1, GDA, CCK, MAGIX, NAA80, MAPKBP1, PAK6, VSIG8, ZNF275, FEZF1, PEX11B, LGALS7, KLHDC1, AMZ1, SLC9A1, FRMPD1, FOXD4L4, GNE, BACE1, L3MBTL1, CDK9,
TNNC2, OR2L3, C19orf73, ZNRF2P1, CPE, CAMTA2, LRRC73, CORT, TIFAB, ZNF554, STK32C, PRNP, LOC388882, PGPEP1L, GAST, FHL5, TIPE1, TBC1D24, PGM2L1, TBC1D3F, ARPC5L, GRINA, UCN, RIN1, VIPR1,
SEMA4F, CIITA, GOLGA2P5, CA7, SYNJ1, CAMK2D, PSD4, ULK2, C8A, WIPF2, MNT, GSTA1, IKBKG, SYT14, WBP11, ANKS1B, FAM156A, DLGAP2, NCDN, WHAMMP3, TIRAP, ESR1, ARID5B, CX3CL1, TPO,
ARF3, EHBP1L1, SLC24A4, GABRG2, ATOH7, NMNAT1, TPRG1, SMIM29, SYCP2, SLC7A9, SPTBN4, SAMD3, USP36, SHPK, ATP2B3, CCDC6, VAV1, OAS2, RAB5B, LAMP3, ICAM5, GABRD, SMIM10L2B, BOLA1, TIAM1,
SCARF2, HBQ1, PPARGC1B, LHFPL1, RILPL1, SLC25A31, RRAD, CMIP, DDN, GPHN, STARD6, SRD5A1, C17orf67, HAGHL, WFDC2, SPRR2G, CALM3, TACSTD2, KANK3, SOWAHD, ZNF365, RBM12B, PTGER3, MUC3B, ZNF185,
GPR26, ABCF3, GSG1, ZNF575, SPATA31F3, C2CD4D, CTCFL, GABRE, RASGRP2, RASGRF2, DHDH, NICN1, NEBL, ASPHD1, CHMP1A, DNAJA4, SAA4, ACTR3C, CARTPT, CCNE1, PIM2, PTPRN2, NXF5, SIRPA, TECPR2,
CPT1C, BEX3, DBP, MMP9, POM121C, ELMO2, CPT1B, MAGI3, CHST8, BARHL2, NEURL1, NR2F2, ZNF727, CLPTM1L, TRPC4, EXOC6B, PTER, TP63, ASCL4, BEX1, CLIP1, LMLN, TBC1D8B, ST6GALNAC6, KLK4,
PDE4A, CPNE7, SMIM1, RAB26, MESP1, AGPAT4, SHISAL2A, USH1G, RIPPLY3, DPYSL5, SAFB, LOC100270746, THRA, CYP2D6, AREG, ZDHHC11, UBALD1, SST, WBP2, ARMCX2, IPCEF1, SYTL1, LOC284837, GPR158, TMEM132E,
GSTA2, REPS2, HSPH1, DCLK1, ZNF215, SFMBT2, ACADL, RGS14, CARD10, C1orf87, INSL5, GRIPAP1, SYDE2, UBE2Z, LY6G5B, CHRD, RAPGEFL1, SUN3, TRHR, TCEAL5, PITPNM2, EID1, GOLGA2, ZMYND11, SLX4,
SPANXB1, ALKAL2, NPB, METTL2B, CCDC13, PFKFB1, RANBP10, CHD5, TRIM51, NPY, WDR97, PPFIA4, C19orf47, BRAP, RNF148, H1-9P, CCDC122, TDRD12, GJA10, NXF2, CTSA, HIPK4, THPO, ICA1, ZC3H12B,
DEPP1, SLC22A1, MEPE, KCNJ3, LPAR3, OR5K4, LVRN, LOC644189, TUB, SSUH2, CACNA1C, GSTT2, CELF6, BIRC3, NAF1, NAT10, MMP23A, ECE2, ANKRD65, LGALS7B, RASGRF1, CAMK2B, FNDC8, MST1P2, BDKRB2,
PAGE4, TUBB2A, SBSN, DYRK1A, SLC25A12, SPTLC3, LUZP4, AMD1, ULK4, NPHS1, ACRBP, C11orf97, FUT3, ARL15, NDUFC2, TXLNB, LOC51145, EIF4G2, BTBD2, RPS6KA4, PLEKHA1, SH3GLB2, GPR62, SPACA9, CALM2,
CCR6, PTPRN, PMS2P10, GGT8P, STX1A, CEACAM21, LIPI, SMCO2, KLHL40, XK, LOC728470, LINC00937, FLJ25758, AIPL1, LOC729722, YWHAH, CRTAM, FMNL1, IQSEC2, MROH1, SLC45A1, CUEDC1, CALR, LOC613038, IL17REL,
RPRML, CLEC4G, PLGLB2, SCUBE3, SPDYA, GABRA6, DOC2A, PPP4R4, LRRC56, ABITRAM, GALC, SELENOI, KCNH1, ACSM5, TMEM205, ZCCHC18, NAP1L6P, DAGLA, PRR29, PRRT1, ZFYVE28, OPA3, ZYG11A, MRPS35, SCGB2A1,
PRDM9, EIF4G3, MAFB, PGBDF, LOC100126784, KLHL20, LOC100128174, FTH1P20, DGKG, MS4A2, PAX8-AS1, MYEF2, CFAP95, UNKL, HRH1, EXOC6, ARRDC2, WFDC13, FABP3, SH3KBP1, FST, PEX39, RASGEF1A, XRCC5, RGS4,
ETV7, MST1, NIPAL1, GDF10, RSPH9, TNP1, ENDOV, SPDYE5, CDH13, MICU3, PPP2R2C, NKX1-2, SLC25A5-AS1, HPGD, STAT2, EDEM3, CERS3, PBX4, MAPRE2, MYO1A, PNCK, SLC9A8, CA11, LOC646548, FAM86DP,
KDM4A, APOD, ACOT6, LOC729973, POSTN, MYCBP2, PRRT3, SIGLEC7, WNT10B, RAB3IP, COPS6, ATG16L2, UBP1, MIR7-3HG, IKZF4, CYP2E1, CFC1, AP2A2, KCNA6, ANK3, SLC2A11, CPNE6, AKAP14, THY1, TMEM59L,
GNAL, PLA2G10, PPM1K, ACTA1, YPEL2, PRR7, AHRR, LAT, CAPN3, LYST, CTAGE1, SLITRK3, TTC7B, CARMIL3, INO80D, LINGO1, AHDC1, EPOR, CNST, BRINP2, LOC253842, CYP2C18, LRPAP1, CCDC78, GALNT11,
DNAH2, GUCY2F, GPR162, NOP14-AS1, ASIC1, WSCD2, ANKS3, PRSS48, LOC441204, FGF12, ERBB3, SPIRE2, YEATS2, JMJD7-PLA2G4B, TMEM35A, BEX2, C1orf52, HLA-DOA, SLC22A20P, RPH3A, TMEM268, ZCCHC12, VWA5A, MAP3K5, GLIPR1L2,
CD300A, STMND1, SLIT2, XAB2, FNDC9, TSGA10, LOC729603, SOWAHA, PEX16, DNAAF11, RAB12, POM121B, ZNF703, OR2H1, IHH, PRB1, GDE1, RHOXF2, LOC100133091, GRIN1, LCA5L, NME5, GNAZ, SCHIP1, BDKRB1,
MOSMO, TNFRSF17, GDAP1, SLC24A3, BLCAP, P4HTM, SSTR1, SLC25A23, NXPE2, PEBP1, ZNF488, TMEM145, ARC, MPP7, LINC01106, ABCG5, ABHD1, LOC644662, ERC1, SCN5A, FXYD7, TSPYL4, PMS2, DACH2, ALCAM,
NPNT, PURG, KIRREL3, ENDOD1, PIP5K1C, SIPA1L1, MEIG1, ZWILCH, CAMK2N1, GRPEL1, ATP2A3, EGR4, NANP, SULT1A4, RNF40, ATR, SLC2A13, CTXN1, LINC02908, TRHDE, HBG1, LGALS14, PNMA6A, TRIM64B, NPS,
TNNI3, TSPYL2, SV2B, NSF, GUSBP5, LINC00632, SMARCA2, PRKCE, VILL, ATP6V0C, TSPAN16, FBXO40, C1orf210, AK8, RAB11FIP4, FCRLB, RELB, ADAM21, SGMS1, MXD1, RHOXF2B, BAIAP3, MAPKAPK2, LGI4, COPS7A,
SLC30A3, PAXIP1-DT, LOC728392, ETV2, TRIM3, COL8A1, PPM1H, LOC100129361, SCG2, SNHG20, KIF26B, RNF112, TMEM26, GIPC2, MIDN, RAB3B, NRXN3, EIF4E1B, HTR2C, LILRA3, SYT5, ARHGEF12, FER1L6-AS2, LINC00242, OMG,
RFPL1S, SULT2B1, COQ7, NCOR1P1, SOCS7, TGFA, MICAL2, CAMK1D, PARP2, BASP1, C1QTNF2, ATG16L1, MATK, BRSK2, COLQ, FCSK, GPR52, PPP1R9A, SLC25A22, TMEM127, KIAA0232, TRIM14, ZNF280A, KCNJ1, OTP,
ACKR3, PRSS3P2, R3HDM2, ADAMTS20, FBXO31, HLA-DQB2, CMTR1, KLK11, CAND2, SCUBE1, DUSP26, CPNE2, PLSCR5, KLRC4, IL11, ZNF875, TPPP, CADM2, PABPC1L2B, NPIPB4, DEF6, PGAM4, CLBA1, SGTB, SOST,
DIO3, RBMXL2, SARDH, MCF2L2, LIN28B, MICALL2, FAM81A, NFE2L1, OR10G9, IGLL3P, RP9P, CFHR5, SLC43A2, GRIN3A, TNP2, ACOT2, MAST3, MYF6, RIMS1, IL19, GRIN3B, CHIT1, SLC7A4, GOLGA2P11, PTGFR,
L1CAM, KCTD16, LY6H, TOGARAM2, BDNF-AS, PTPRE, TNKS2, PIGW, NLRC4, GYPE, DMRT2, PCDHA5, CCDC83, LOC150519, DHX58, JAKMIP3, FOXB2, B3GALT6, RAPGEF2, NIPAL4, FAM110C, MAP4K2, MRTFB, MET, SLC25A28,
OLFM1, BMP8A, UPF1, NRTN, SPEG, NDST3, RNF214, IL4, PLCB1, LINC01260, AFAP1L2, CMTM1, CAPN12, SMAP2, HTR5A, PLPPR2, STAB2, PTPRA, CRY2, CABIN1, SH3RF3, APP, ITGA3, SLC16A2, MEG3,
C2orf80, CALML5, PJA1, FAM13C, PYDC1, EXTL1, RBM46, CCDC186, SLC25A19, CLCNKB, MYBBP1A, DIS3L, GRIK4, RGS9BP, ACAD11, ST18, SFRP5, CD99L2, OPCML, SLC25A32, WWOX, FLII, RNF183, EID2B, SLX4IP,
CFAP107, RGS13, GSTA3, CHD8, SNCB, ZNF205-AS1, DRC7, RGL1, PLA2G4C, COL24A1, COLGALT2, CMBL, LINGO2, PCDH20, CHP1, SNHG11, KRTAP4-8, SLC60A1, KCNH7, ANKRD30BP2, ATP6AP2, AZIN2, AKAP17A, SGSM1, CMAHP,
SLC16A6, APOB, LPCAT4, NEURL3, L3MBTL4, TLL1, ATP6V0A1, ANKRD30BL, DZIP3, DBNDD2, DGKA, UBAP2L, ARFGAP1, HEPACAM2, CASC3, EPHA10, KRT32, ANK1, NOL4, CNTNAP1, POU2F1, PRSS1, IGKV1D-8, MOV10L1, NALF1,
IL13RA2, PRSS3, GEMIN8P4, SUGT1P4-STRA6LP-CCDC180, NEBL-AS1, FASTK, HRK, CHRM3, FBXL21P, TMEM117, TCP11L2, PEG10, CHP2, FICD, MAGEL2, PABPC1L2A, ATP2B4, CICP22, L3MBTL2, LOC151174, NSD1, PTGER4P2-CDK2AP2P2, ANKRD12, SEMA3D, WDR93,
ANKRD19P, FDX2, TEX38, CDRT15P3, LSMEM2, GRAMD1B, CFAP263, PAX9, COQ10B, AASDHPPT, LRBA, LRTM2, LHPP, DCSTAMP, SUPT5H, CELF4, RNF41, SIMC1, FAM161B, PRRC2A, GGA3, SNAPC5, MRAS, C12orf43, SRMS,
FUT8-AS1, LINC01011, RSPH10B, PRDM10, SLC4A3, ROBO3, FSTL5, SESTD1, SPACA5, PDIA2, N4BP2, PCDHA1, CREG2, CLSTN1, TDRD1, LOC155060, RAB6D, DNAJB14, DNAJB12, ZNF767P, TFR2, OR7D4, TMEM254, LINC00324, MIR663AHG,
SNHG28, EFNB1, ATP5PDP3, DNM1P35, C8G, PEBP4, LOC653513, CDKL2, PTK2B, PCDH11Y, PCP4L1, FBXO36, OAZ1, IL20RB, SLC16A14, IGSF1, RNF157, EFNB3, GLS, ARL16, GLIS1, CPNE5, CCL13, HOOK1, CCDC137,
CSMD1, ATP8B4, CCL18, KLHL31, ZDHHC5, GSK3A, TMEM236, SMTNL1, LINC00473, PARP8, TRPV1, WWC1, EML5, FYRD1, FGF7, LOC729652, ODAD1, RASSF7, BABAM2, SYCE3, EPB41L1, SPEF2, TNNT1, TNRC6C, LOC100129935,
BRINP1, AHSG, RYR2, PRSS30P, PRDM4, THSD7B, ENTPD3, RAPGEF5, RHOH, EFCAB6, PRR5-ARHGAP8, KCNQ4, IGLL1, POMT1, EPCIP, XPNPEP2, PRSS42P, FADS3, RFTN1, ZNF785, ARVCF, KLHL4, CRLF1, ASB6, RFPL3,
NOD2, KCNIP3, MKX, EZHIP, GPR68, NRP2, DZIP1, AGXT, SOX15, TBC1D23, SEC24A, DCAF5, DAW1, PPTC7, VPS50, PRLR, PRSS2, TCF15, LOC399815, COX6B2, RHCE, NT5DC3, AOX1, TDRD6, TEKT5,
PPP2R3A, ADI1, GHITM, ZBTB38, SPACA6, RD3, PP12613, GALNT3, GCNT3, TKTL2, CCR2, HDX, HCN1, COL19A1, AARD, PTPRT, UQCR10, GSTA5, PPFIA3, NUDT9P1, HPCA, DIAPH1, PCDHAC2, ALKBH6, NPHP4,
BICDL2, PORCN, DEGS2, PAAF1, GPR6, VPS13B, PIGZ, IPPK, CIMIP2A, LOC100133315, ZNF667, RAPGEF3, RUNDC1, RET, CERS1, GIT1, RGS7BP, P2RY8, PLXND1, ERCC6, KIAA1671, CD6, JUNB, PRKCI, LOC392145,
SLC39A4, CFAP77, DCAF12L1, TBC1D12, F12, SMTNL2, LOXL1, ACVR2A, PPM1M, PLCB2, FAAP20, PHF3, TAFA1, MEIOB, NPR1, EFHC1, OR2L13, PKNOX2, NPIPB8, SLC17A8, MPHOSPH8, DNAJC12, RNPS1, CDK2AP2, ACOT4,
FBXO41, KLHDC10, COX7A1, UBE2A, HEXIM1, SLC29A3, NPM2, KIF5A, SCN3A, KNDC1, PPM1J, FAM131C, DYNLL1, ADORA2A-AS1, LOC728175, SLC12A9, SCP2D1, CFAP119, EXOC3-AS1, ACBD5, KCNIP2, AOC2, ACOT12, DYDC2, PALM3,
CUBN, RFX1, LMTK3, GRP, GABRG1, FBXL9P, HNF1B, ARHGAP26, SNCA, NOP56, CNTN5, RERG, NPIPB5, KLLN, STUB1, ITPKA, KHSRP, MATCAP1, GPR35, LYRM9, ZBTB20-AS1, DDX54, PAX8, USP18, OR6C76,
RASAL2, KHDC3L, STX17, GABRA1, BEX5, NMBR, MSANTD1, RBP4, UBQLN2, APLP1, LIMK2, INPP5J, EPB42, CALY, KAT2A, SLC9A6, GPRASP1, SPPL3, ZFYVE9, LARP1B, DDX4, REV1, CTC1, FILIP1, CDIPTOSP,
TEX14, EPDR1, MPC2, BTNL9, FARP2, MVB12B, DDX43, NPDC1, KCNJ12, FBXL16, RNF208, RBM41, EFNA3, UPP1, TSPYL5, PPP1R3D, SIGLEC12, MEOX2, NBDY, KLHDC8B, PCF11, MSMP, SCAND2P, FBXL8, SATL1,
PLK5, FAM219A, TTC21A, SCN9A, CROT, CHST6, ZNF556, CLDN15, LYG1, LOC730234, FGF14, CPEB1, C1QTNF9B, RNF11, LRRN2, CYP2D7, SYNJ2, TRIM55, GGNBP2, GALNT15, CEP164, GTF2H4, PSMD7, LOC375196, KLF3-AS1,
PRELP, SIPA1L3, LOC728743, BHLHE22, TPCN2, AQP6, ARHGAP27P1, NIT2, MAPK4, AFG1L, OR4X1, PYY2, CARINH, ADGRA1, CYB561, MRTFA, SLC30A10, FRRS1L, SNTB1, DOLPP1, SULT1A3, ZIM2, VARS2, MAB21L1, LRFN1,
C12orf76, IGFBP1, SEZ6L2, FA2H, CFAP97D1, DEAF1, SIGLEC9, DDIT3, HSF4, NMUR1, LOC100288911, PRAM1, GRIA3, DUSP23, GRM5, SIK3, PHYHIP, SIDT1, ZNF527, MAP3K21, NRCAM, PTX4, PIK3R6, MORN3, EXOC7,
TRDN, B3GAT3, THEMIS, SHC3, CLC, HSPBP1, SNED1, NIM1K, WFDC1, CALB2, CYP2A13, ABR, CACNA1H, ERICH3, HCG4, WDR37, CREB3L1, TMIE, ZNF165, CDADC1, NEIL2, SMIM10L2A, C1orf53, LINC01001, RAB24,
RHD, KATNAL2, ADGRL1, CHAC1, NMS, CDC42EP2, ADAM11, UBAP1L, ERO1B, SNTG1, HSP90B1, SLC16A6P1, GPR155, FBXO44, HSD11B1L, RAB15, HTR1E, KRTAP4-6, LRRC20, FAM169A, RASSF9, GPRASP2, TM9SF4, OSM, PWWP3B,
DKFZp434L192, ADGRB1, ABHD6, SLC35F4, BMERB1, CPA6, COMMD9, TNS2, APOH, HAPLN2, ENO2, GORASP1, AJM1, ATP2C2, C5orf52, RIC3, MSTN, ADRA1B, TNFAIP2, LINC00265, LOC728100, NDST4, DIRAS2, PPP1R16B, HTR1D,
TM2D1, MT1M, RUNX1, DUSP9, TNFRSF10B, USP32, LOC100128979, FAM153B, OR1E1, FAM153A, TAF1B, CEACAM4, NMT1, FAM241A, PELP1, KLHDC7A, CHRNE, OR2W3, ENTREP3, FAM86C2P, RNF216, TTN, PPP1R1C, SYN2, SGSM2,
USP27X, GABRR1, LOC440934, LRRC8E, CHADL, MIF, TCHH, TAFA2, C11orf87, SPTB, BCL6, OR6C65, ACBD7, SPDYE3, MAP1A, LOC100130100, LRRC37A4P, VWA1, PARM1, SLPI, WNT6, SNX10, GABRA4, LOC400590, MT3,
TSPAN1, CCNO, DDHD1, AK5, GDF1, DKK2, DLAT, PRH2, GRIN2A, MAPK13, SYNGR3, ZNF641, IL17RA, GLDN, CCDC24, PPDPFL, F7, KISS1R, TBC1D8, C6orf136, PRR4, JAZF1, ANKRD6, KCNS1, TESMIN,
GK5, GTPBP2, CARS1, SLC16A4, LMTK2, RBAKDN, AKAP4, NDUFB2-AS1, NETO1, SMAD5-AS1, CACNG8, ZFYVE27, VPS52, NR3C2, CCDC73, HSD17B3, CNIH2, ERCC4, CXCL14, S1PR4, DOCK3, POLR2L, TMEM266, XCL2, SIGIRR,
ADAP1, ADAM29, CAMK1, LRRC69, TMEM191A, AGAP11, SYP, C16orf78, CAPN13, TMEM190, MAP9, DMGDH, NTNG2, NFKBIZ, LOC100131315, WASF3, STK40, FOXJ2, HAR1A, ARL8B, SPATA4, PRSS56, TEX261, SDS, LOC728613,
CMTM8, DHRS2, TARBP1, TK2, GUCY1A1, CROCCP3, LOC728485, TOM1, GOLGA6L1, NXPH2, SNAP91, MAD1L1, TTTY14, TRIM48, RGS19, DUS4L, TTC39B, NGEF, B3GNT1, SH2D3C, FBXO9, BMX, PGP, ALK

Low expression (149):
- LOC642943
- DNAL1 (dynein axonemal light chain 1)
- AGR2 (anterior gradient 2, protein disulphide isomerase family member)
- TNFRSF18 (TNF receptor superfamily member 18)
- SLC5A11 (solute carrier family 5 member 11)
- OPN1MW (opsin 1, medium wave sensitive)
- ACCSL (1-aminocyclopropane-1-carboxylate synthase homolog (inactive) like)
- TESPA1 (thymocyte expressed, positive selection associated 1)
- INGX (inhibitor of growth family, X-linked (pseudogene))
- CLNS1A (chloride nucleotide-sensitive channel 1A)
- PFKFB3 (6-phosphofructo-2-kinase/fructose-2,6-biphosphatase 3)
- OR11H12 (olfactory receptor family 11 subfamily H member 12)
- EN1 (engrailed homeobox 1)
- MRPL42 (mitochondrial ribosomal protein L42)
- PRDM13 (PR/SET domain 13)
- ST13P4 (ST13, Hsp70 interacting protein pseudogene 4)
- SLC6A5 (solute carrier family 6 member 5)
- C11orf86 (chromosome 11 open reading frame 86)
- MPLKIP (M-phase specific PLK1 interacting protein)
- TBC1D27P (TBC1 domain family member 27, pseudogene)
- SDC4 (syndecan 4)
- NUDT6 (nudix hydrolase 6)
- CCDC185 (coiled-coil domain containing 185)
- PLAC8 (placenta associated 8)
- PGK2 (phosphoglycerate kinase 2)
- UBE2DNL (ubiquitin conjugating enzyme E2 D N-terminal like (pseudogene))
- OR7E24 (olfactory receptor family 7 subfamily E member 24)
- CES1 (carboxylesterase 1)
- ASF1A (anti-silencing function 1A histone chaperone)
- SNX29 (sorting nexin 29)
- SFTPA1 (surfactant protein A1)
- RCC2 (regulator of chromosome condensation 2)
- FAM120AOS (family with sequence similarity 120 member A opposite strand)
- ARHGAP31 (Rho GTPase activating protein 31)
- MSH5 (mutS homolog 5)
- TAAR6 (trace amine associated receptor 6)
- OSER1 (oxidative stress responsive serine rich 1)
- TRIM60 (tripartite motif containing 60)
- HAUS8 (HAUS augmin like complex subunit 8)
- TECTB (tectorin beta)
- NKX2-6 (NK2 homeobox 6)
- KRT16 (keratin 16)
- OR5D14 (olfactory receptor family 5 subfamily D member 14)
- FIRRE (firre intergenic repeating RNA element)
- NUTM1 (NUT midline carcinoma family member 1)
- RTRAF (RNA transcription, translation and transport factor)
- CASS4 (Cas scaffold protein family member 4)
- XIRP1 (xin actin binding repeat containing 1)
- RNF166 (ring finger protein 166)
- RHPN2P1 (rhophilin Rho GTPase binding protein 2 pseudogene 1)
- ZNF283 (zinc finger protein 283)
- OR13F1 (olfactory receptor family 13 subfamily F member 1)
- PNN (pinin, desmosome associated protein)
- YWHAH-AS1 (YWHAH antisense RNA 1)
- KIR2DL4 (killer cell immunoglobulin like receptor, two Ig domains and long cytoplasmic tail 4)
- NUP37 (nucleoporin 37)
- GBP2 (guanylate binding protein 2)
- TMEM98 (transmembrane protein 98)
- KRT15 (keratin 15)
- GUSBP2 (GUSB pseudogene 2)
- ST7L (suppression of tumorigenicity 7 like)
- PTK7 (protein tyrosine kinase 7 (inactive))
- CLHC1 (clathrin heavy chain linker domain containing 1)
- PKN3 (protein kinase N3)
- TOGARAM1 (TOG array regulator of axonemal microtubules 1)
- UGT2B11 (UDP glucuronosyltransferase family 2 member B11)
- CIMAP1C (ciliary microtubule associated protein 1C)
- SMCO3 (single-pass membrane protein with coiled-coil domains 3)
- CDH26 (cadherin 26)
- PRKG2 (protein kinase cGMP-dependent 2)
- OR10J5 (olfactory receptor family 10 subfamily J member 5)
- OR7E156P (olfactory receptor family 7 subfamily E member 156 pseudogene)
- CLEC2A (C-type lectin domain family 2 member A)
- OR10G7 (olfactory receptor family 10 subfamily G member 7)
- OR2V2 (olfactory receptor family 2 subfamily V member 2)
- TMPRSS4 (transmembrane serine protease 4)
- MDK (midkine)
- GLUL (glutamate-ammonia ligase)
- IL36RN (interleukin 36 receptor antagonist)
- C9orf85 (chromosome 9 open reading frame 85)
- PTPN14 (protein tyrosine phosphatase non-receptor type 14)
- OR7E36P (olfactory receptor family 7 subfamily E member 36 pseudogene)
- PHKA2 (phosphorylase kinase regulatory subunit alpha 2)
- MGP (matrix Gla protein)
- SERPINB7 (serpin family B member 7)
- DHFR2 (dihydrofolate reductase 2)
- GZMA (granzyme A)
- KRTAP13-2 (keratin associated protein 13-2)
- SLC7A5P2 (solute carrier family 7 member 5 pseudogene 2)
- TSPAN6 (tetraspanin 6)
- KRTAP11-1 (keratin associated protein 11-1)
- PATZ1 (POZ/BTB and AT hook containing zinc finger 1)
- LOC728673
- MAB21L4 (mab-21 like 4)
- HFE (homeostatic iron regulator)
- FXR1 (FMR1 autosomal homolog 1)
- ERVW-1 (endogenous retrovirus group W member 1, envelope)
- ADGRG6 (adhesion G protein-coupled receptor G6)
- GAGE12J (G antigen 12J)
- DPPA2 (developmental pluripotency associated 2)
- CST7 (cystatin F)
- TNFSF10 (TNF superfamily member 10)
- IQCF3 (IQ motif containing F3)
- MYH9 (myosin heavy chain 9)
- UBTFL1 (upstream binding transcription factor like 1)
- ZNF581 (zinc finger protein 581)
- POMP (proteasome maturation protein)
- KCTD20 (potassium channel tetramerization domain containing 20)
- STEAP4 (STEAP4 metalloreductase)
- OR5A1 (olfactory receptor family 5 subfamily A member 1)
- ZNF670 (zinc finger protein 670)
- ZNF37A (zinc finger protein 37A)
- MTMR1 (myotubularin related protein 1)
- FAM9B (family with sequence similarity 9 member B)
- WRN (WRN RecQ like helicase)
- MCM5 (minichromosome maintenance complex component 5)
- DSCC1 (DNA replication and sister chromatid cohesion 1)
- PCBP2 (poly(rC) binding protein 2)
- TMEM80 (transmembrane protein 80)
- ZNF649 (zinc finger protein 649)
- JPH2 (junctophilin 2)
- MSMB (microseminoprotein beta)
- FASN (fatty acid synthase)
- EFNA2 (ephrin A2)
- PCNA (proliferating cell nuclear antigen)
- CLNK (cytokine dependent hematopoietic cell linker)
- VWA5B2 (von Willebrand factor A domain containing 5B2)
- TRDMT1 (tRNA aspartic acid methyltransferase 1)
- OSTCP2 (oligosaccharyltransferase complex subunit pseudogene 2)
- XAGE2 (X antigen family member 2)
- ICOS (inducible T cell costimulator)
- ITGB1 (integrin subunit beta 1)
- RPS27L (ribosomal protein S27 like)
- NATD1 (N-acetyltransferase domain containing 1)
- LIMS1 (LIM zinc finger domain containing 1)
- GARIN2 (golgi associated RAB2 interactor family member 2)
- ZKSCAN8P1 (ZKSCAN8 pseudogene 1)
- ALDH3B1 (aldehyde dehydrogenase 3 family member B1)
- LINC01559 (long independently transcribed non-coding RNA 1559)
- ERLEC1 (endoplasmic reticulum lectin 1)
- ZPBP2 (zona pellucida binding protein 2)
- TNIP2 (TNFAIP3 interacting protein 2)
- DMP1 (dentin matrix acidic phosphoprotein 1)
- CAGE1 (cancer antigen 1)
- ECI2 (enoyl-CoA delta isomerase 2)
- TMEM185B (transmembrane protein 185B)
- SPATA31J1 (SPATA31 subfamily J member 1)
- GSTM2 (glutathione S-transferase mu 2)
- ASPN (asporin)

Gene list: CP in temporal polar cortex
